Gene set: SKA2
Species: Homo sapiens
Database: Harmonizome dataset Pathway Commons Protein-Protein Interactions
Description: spindle and kinetochore associated complex subunit 2.  (NCBI Entrez Gene Database, 348235)
Link: http://www.ncbi.nlm.nih.gov/gene/348235
Set type: interacting protein
Association: protein-protein associations from low-throughput or high-throughput protein-protein interaction data
Measurement: association by data aggregation

Genes (169):
TUBB4B ANXA2 PRDX3 KRT6A RPL7A MKI67 RPS6 RPS11 IRS4 PRDX1 TMPO TUBA1B SKA3 SIK2 HNRNPK HNRNPA2B1 TRIM28 PTK2B PPP2R2B RPL14 DDX17 CCT7 KPNB1 CCT5 PCMT1
KRT10 KRT85 CCT4 RAN DAZAP1 R3HCC1 ELAVL1 GRPEL1 RBMXL1 DSN1 HCFC1 SGO2 PRKD3 PC C1QBP ATXN2L ECH1 KRT6B SMC4 ZCCHC8 RBM25 EEF1A2 HSPA1B RPL19 JUP
ACACA STAG2 RPL17 RPL6 KRT16 CCT2 HMOX2 OGT CCNB2 H1-4 KRT1 KRT81 MCM5 IER5 RPL4 KRT31 IQGAP1 HSPA8 DSP HSPA5 ZC3HAV1 RPS23 DDX21 KRT32 HNRNPF
RPL24 UBA52 S100A9 DCD RPLP0 CCT6A ACACB RPS4X HNRNPL CALM1 UBC RBM7 TUFM CDCA4 ACTB KRT2 SERBP1 RPLP2 PRPF40A MRPS27 ZBTB21 DSG1 TUBB PRSS1 MCCC1
RPL23 MCCC2 SUGP2 RPS27 CCT3 CCNB1 PABPC1 RPL11 HSP90AA1 MYO9A PPP2R1B SERTAD4 CAD KRT9 YWHAE KRT78 RPS14 CAPZB EEF1A1 S100A8 YBX1 TCP1 ALB S100A7 ESPL1
MAP7 CDC42 KRT33B NUFIP2 MYL6 DYNLL1 VIM PPP2CA PCCA RECQL4 RPL21 CCT8 HSPA9 LSM12 DDX3X MTREX NME2 PPP2R1A PRDX4 HCFC2 MATR3 PCCB BAG2 RPLP1 EEF1B2
CAPZA1 SPC24 KRT5 RPL30 RPL12 RPS8 MRPL12 KRT14 SKA1 PSD4 HNRNPH1 RPS27L JUN DDX6 HNRNPU PPP2CB HSPD1 CDK1 PPP4C
